Gene list: Ganglioside GA2 (d18:1/20:0)
Species: Homo sapiens
Database: Harmonizome dataset HMDB Metabolites of Enzymes
Link: http://www.hmdb.ca/metabolites/HMDB04892
Set type: metabolite
Association: protein-metabolite associations by manual literature curation
Measurement: association by literature curation

Genes (10):
- ST3GAL5 (ST3 beta-galactoside alpha-2,3-sialyltransferase 5)
- HEXB (hexosaminidase subunit beta)
- NEU2 (neuraminidase 2)
- NEU1 (neuraminidase 1)
- LCT (lactase)
- B4GALNT1 (beta-1,4-N-acetyl-galactosaminyltransferase 1)
- GM2A (ganglioside GM2 activator)
- HEXA (hexosaminidase subunit alpha)
- GLB1 (galactosidase beta 1)
- NEU4 (neuraminidase 4)
